Disease: cerebral artery occlusion
Species: Homo sapiens
Database: Rat Genome Database disease ontology annotations
Description: A cerebrovascular disease that is characterized by blockage in one or more of the cerebral arteries.
Identifier: DOID:10127
Parent terms: is a cerebral arterial disease
Evidence codes: ISO sequence orthology

Genes annotated directly (1):
- EPHB2 (EPH receptor B2): ameliorates, ISO PMID:18639535
